Transcription factor: ZNF641 (zinc finger protein 641)
Species: Homo sapiens
Database: ChEA3 tissue library, upper GI
Content: genes co-expressed with the factor in samples of this tissue

Co-expressed genes (300):
PLXNA4, CTD-2207O23.12, DSTNP1, RPS4XP22, CPB2, RP11-514O12.4, RPL12P6, ZNF429, SSH2, RP1-179N16.3, TGFBR1, MTCO1P42, MTND4LP30, KCNAB1, STAT5B, FZD4, MRC1, AAK1, RPL23A, PDZD4, MBLAC1, KLC1, RP11-196G11.1, PTPRG, KLF13,
NR2C2, TMEM170B, MGAT3, SLC29A1, CAMK2N2, ASTN1, RCC2P4, FGFBP2, AC007790.4, MKX, SYNE3, GUCA1B, P2RY12, CSF2RB, EIF4EBP2, CYP2D8P, CDK5R1, LGMNP1, SERPINA5, RPS13P2, MPRIPP1, RABGGTB, RAP2CP1, SPATA31F1, FSHR,
VIT, GNPTAB, OR13D1, RP11-173E2.1, SLC18A3, ACTN4P1, NUS1P3, AC104131.1, CDC5L, NT5DC3, EEF1A1P5, PCYT1A, RBMX, GJD3, RHOQP3, MGAT5, PGBDF, SPATA21, ZCCHC14, NRGN, PCDHGA7, CHL1, RP11-254B13.4, RP11-295B17.6, RPL6P27,
RP11-295K3.1, ICAM5, SYT11, DGKH, RP11-701H24.9, SMAD4, HNRNPLP2, USP22, PODXL, AP000563.2, H4C5, RP11-548K23.11, RAPH1, TEAD4, MUS81, SPTAN1, RBM11, TEX2, FOXO3B, EEF1A1P15, RP11-805F19.4, BLTP3A, HMGN2P3, FAM120A2P, SLIT3,
TBC1D16, GIMAP8, PCGF5, ADM, ANKRD53, RAB39B, ZC3H12C, KCTD10, TSPAN11, DLX6, RP11-101E3.5, ATP6V1B2, WBP1, SETP5, DNM1P47, GTF2IRD2P1, SETDB1, ANO2, KBTBD4, ADD1, SLC24A5, RNF169, CYP2D7, PTPRB, H2AC4,
SLFN5, KLHL11, SIAE, UBAP2, PTPRS, MARCHF2, CTD-2554C21.1, PIGCP1, PDZD8, RAB31, PCBP3, C3, NDUFS7, ATP6V0A1, ZMYM2, GDF1, TRO, RPRD2, AL513122.2, DKC1, KCNMB3P1, NPM1P14, CD5, TMC5, ISLR2,
USP31, RP11-665C16.9, CARMIL1, IRS2, SCAND3, CH17-260O16.1, CD163, RPL23AP17, NACC2, DDX39B, PLB1, HPS6, PDE2A, NWD2, EEF1A1P38, KDR, ACP2, ZSWIM6, HIPK3, TRIM39, LPGAT1, UBAP2L, ANKRD27, IL18R1, FPR3,
SUSD1, TTC9B, C2, EIF4A2, TMX4, MTR, TCEAL3, AOC4P, BBC3, GNL3, RPL5P12, LRP2, RMC1, VMP1, MIGA2, MUSK, MTND5P12, AFF4, SAP30L, CTD-2319I12.10, HAUS6P1, PKD1P5, RPS6KA2, TMEM63C, PNMA2,
KCNB1, MATCAP2, LRP1, SORL1, RAPGEF6, FEM1B, RP11-497H16.8, PABPC1P1, FARSA, RP11-540D14.8, PIK3R3, PPP1R16B, F8A2, HTT, ITGAV, KLHL36, TRIM25, PPP1R14D, F13A1, DOCK4, CLTC, TLR6, RP11-488C13.1, IL6R, MS4A6A,
KPTN, NMNAT2, BLTP2, NOP56, COMMD3-BMI1, DENND11, TRAK2, KLHL25, LAMC1, USP9X, ADCY9, RP4-725G10.3, ZFYVE9, DENND4C, ZBTB38, CILP, SACS, RP3-468K18.7, RP11-548H18.2, ACP5, FOXO4, MAPK1, CAB39, NOP58, PKHD1L1,
DCLK1, ITPKB, ZNF106, SAMD8, GBP2, ATP9A, MRTFB, GCH1, CDKL2, DPY19L1P2, TLDC2, MSRB1, ITGB3, ANKRD30A, DMXL1, H4C16, LINC02693, SRSF5, EDEM1, CHGB, FSD2, MAOB, ZNF75A, THBD, CPT1B,
YPEL4, NBPF10, MGAT4D, DOCK11, RXRB, VPS53, SLC43A3, LORICRIN, FRRS1, LAMA2, HS6ST1P1, EWSR1, CCAR1, CEND1, AC255361.1, TNFRSF10D, ITGAM, EIF4G2, CC2D1B, SSR1, TCL1A, TMEM129, SLC36A1, AGL, BMPR1AP1
